Organism: Mus musculus
Source: miEAA, miRPathDB GO Cellular component mature

microRNAs (1):
mmu-miR-31-5p

microRNA set: membrane raft
